# kainate selective glutamate receptor activity

Organism: Drosophila melanogaster
Source: Gene Ontology annotations
Aspect: molecular function
Evidence codes: IDA direct assay; ISS sequence or structural similarity

An ionotropic glutamate receptor activity that exhibits fast gating by glutamate, acts by opening a cation channel permeable to sodium and potassium, and for which kainate is an agonist.

Genes annotated directly (9):
- Ekar (Eye-enriched kainate receptor): enables, ISS; ISS PMID:10798390
- GluRIIC (Glutamate receptor IIC): enables, ISS PMID:10798390
- KaiR1D (Kainate-type ionotropic glutamate receptor subunit 1D): enables, ISS; ISS PMID:10798390
- Grik (grik): enables, ISS; ISS PMID:10798390
- GluRIA (Glutamate receptor IA): enables, IDA PMID:1359540
- GluRIID (Glutamate receptor IID): enables, ISS PMID:10798390
- CG11155 (uncharacterized protein): enables, ISS; ISS PMID:10798390
- clumsy (clumsy): enables, ISS; ISS PMID:10798390
- GluRIIB (Glutamate receptor IIB): enables, ISS; ISS PMID:10798390

Identifier: GO:0015277
Parent terms: is a glutamate-gated receptor activity; is a potassium channel activity; is a ligand-gated sodium channel activity
